# endosome membrane tubulation

Organism: Canis lupus familiaris
Source: Gene Ontology annotations
Aspect: biological process
Evidence codes: IBA biological aspect of ancestor; IEA electronic annotation

A membrane tubulation process occurring in an endosome membrane.

Genes annotated directly (2):
- CORO1C (coronin 1C): involved in, IEA
- TMCC1 (transmembrane and coiled-coil domain family 1): involved in, IBA; IEA

Identifier: GO:0097750
Synonyms: endosomal membrane tubulation
Parent terms: is a endosome organization; is a membrane tubulation
